bent DNA binding (GO:0003681)
Homo sapiens, miEAA, GO Annotations indirect mature

microRNAs (45):
- hsa-miR-4649-3p
- hsa-miR-4768-3p
- hsa-miR-1827
- hsa-miR-550a-5p
- hsa-miR-6767-3p
- hsa-miR-6736-3p
- hsa-miR-1271-3p
- hsa-miR-1910-3p
- hsa-miR-659-3p
- hsa-miR-4487
- hsa-miR-3612
- hsa-miR-6893-5p
- hsa-miR-6811-3p
- hsa-miR-550a-3-5p
- hsa-miR-6511a-5p
- hsa-miR-4722-5p
- hsa-miR-4268
- hsa-miR-6771-5p
- hsa-miR-650
- hsa-miR-455-3p
- hsa-miR-2467-3p
- hsa-miR-1247-3p
- hsa-miR-6514-3p
- hsa-miR-6746-5p
- hsa-miR-219b-3p
- hsa-miR-6808-5p
- hsa-miR-6516-5p
- hsa-miR-670-3p
- hsa-miR-4267
- hsa-miR-6499-3p
- hsa-miR-7160-5p
- hsa-miR-29b-2-5p
- hsa-miR-377-5p
- hsa-miR-5186
- hsa-miR-214-5p
- hsa-miR-665
- hsa-miR-1238-3p
- hsa-miR-7977
- hsa-miR-558
- hsa-miR-564
- hsa-miR-3160-3p
- hsa-miR-4257
- hsa-miR-302f
- hsa-miR-940
- hsa-miR-6086
